Organism: Rattus norvegicus
Source: Rat Genome Database disease ontology annotations
Evidence codes: ISO sequence orthology

Genes annotated directly (1):
- Mtfmt (mitochondrial methionyl-tRNA formyltransferase): ISO from OMIM; ISO from ClinVar PMID:21907147

Disease: nuclear type mitochondrial complex I deficiency 27
A nuclear type mitochondrial complex I deficiency that has material basis in homozygous or compound heterozygous mutation in the MTFMT gene on chromosome 15q22.31.
Identifier: DOID:0112090
Synonyms: MC1DN27
Parent terms: is a autosomal recessive disease; is a nuclear type mitochondrial complex I deficiency
